Organism: Mus musculus
Source: Enrichr library Allen Brain Atlas
Set type: genes expressed above or below the brain average in a brain structure
Resource: http://www.brain-map.org/

Up-regulated or higher (301):
A1bg, Abca7, Abcc12, Abcc2, Abhd11, Acadm, Accs, Acrbp, Adamdec1, Adamts2, Adamtsl3, Adamtsl5, Adm, Agap3, Aldh16a1, Ankrd33, Anln, Antxr2, Apba1, APOBEC3B, Arg1, Atp5pf, Atp8b1, Atpsckmt, Bend3,
Birc5, Bpifb1, Brca2, Btn1a1, C10ORF88, C12ORF65, C19ORF47, C1galt1, C1ORF233, C1ORF74, C9ORF50, Ca13, Cabp7, Cacng1, Carhsp1, Casp2, Ccnb2, Ccne2, Ccs, Cd53, Cdc42bpg, Cdh23, Cdh7, Cela1, Cenpq,
Cetn3, Chad, Chaf1a, Chrm2, Clcc1, Cldn12, Clic6, Clrn3, Col18a1, Col27a1, Coq7, Cpa1, Crebzf, Crip3, Cyp1b1, Dennd2c, Dnajb13, Dnlz, Dpm3, Dppa4, Dram1, Edem1, Efhd1, Egf, Elf4,
Elmo3, Elof1, Emilin2, Emp3, Ephb3, Ermp1, Esrrg, Ethe1, Etv6, Fabp3, Fam124b, Fars2, Fbxl21, Fbxo17, Fbxo32, Fgf15, Fndc8, Folr2, Frg1, Frrs1, Frs3, Fstl1, G3bp1, G6pc1, Galnt1,
Ggct, Glp1r, Glrx5, Gls, Gltp, Gmppa, Gmps, Gpha2, Gpx6, Grm8, Gsta3, Haus4, Hdx, Hgsnat, Hmgcs2, Hoxb13, Hoxb5, Hoxc4, Hrh1, Hsd17b2, Il22ra1, Impg1, Insl5, Insl6, Iqsec3,
Irx2, Itgb5, Kank4, Kcnq4, KIAA1614, Kif12, Klhl8, Klkb1, Krt16, Krtcap2, Lair1, Lama1, Lctl, Ldlrap1, Lias, Liph, Lmo1, Lox, Lrrc34, Marco, Mark4, Masp2, Mcm2, Mcm3, Me2,
Med27, Med31, Mfsd6, Mfsd6l, Mgarp, Mgat5, Mogat1, Mpzl2, Mrap2, Msh6, Mtbp, Myl12b, Myom3, Nat1, Nek5, Neu2, Nherf2, Nipsnap3a, Nit2, Nlrx1, Myc, Ocm, Odf4, Oma1, OR13C8,
Or52d1, Osbpl6, Panx2, Pars2, Parvg, Pcdhb16, Pdcd1, Pdgfrl, Pdik1l, Pdlim2, Pex14, Pgghg, Pglyrp2, Phldb2, Phospho2, Pik3r4, Pirb, Pknox1, Pla2g4a, Pld1, Plek2, Plg, Plk3, Pnpla2, Ppcs,
Prr5, Prss42, Qprt, Rab30, Rassf6, Rfc3, Rgs6, Rhog, Rida, Riok1, Rnaseh2a, Rnf115, Zfp36, Rnps1, Rorc, Rsu1, Rtn2, Ryk, Samd11, Samd3, Sec16b, Sec24a, Sectm1b, Sgcg, Spp1,
Sgpp2, Shcbp1, Shroom1, Sipa1l2, Slc17a2, Slc20a1, Slc28a3, Slc30a10, Slc36a4, Slc38a4, Slc45a3, Slc5a2, Slc6a12, Slc9a8, Smpd2, Smtnl2, Snap91, Spag1, Sptlc3, St6galnac4, Stambpl1, Stat1, Steap3, Steap4, Stk11ip,
Sytl4, Taf13, Tanc1, Tas1r1, Tas2r146-ps1, TAS2R7, Tbrg4, Tcf19, Tfpi, Tgfb1i1, Thumpd1, Timm50, Tll1, Tmc6, Tmcc2, Tmco4, Tmed4, Tmem125, Tmem161b, Tmem190, Tmem38b, Tmprss11d, Tmub1, Tnni3, TPD52L3,
Traf5, Traf7, Trim8, Tsfm, Ttc9c, Ttf2, Ttl, Ublcp1, Unc119, Upf2, Upk1b, Usp39, Usp42, Usp50, Utrn, Vars1, Vps11, Wee2, Ythdf2, Zfand2a, Zfp217, Zfp263, Zfyve19, Zfyve9, ZNF384,
Zyx

Down-regulated or lower (300):
Abcc4, Acap3, Adam12, Adap2, Adgrl3, Agbl5, Ajap1, Akap8l, Aldob, Ap1s3, Ap3d1, Ap4s1, Aqp2, Ar, Arhgap27, Ascl2, Astn1, Astn2, Atp6v0b, Atxn7, Bag4, Bclaf1, Bmp2, C17ORF97, C1qa,
C7ORF31, C8ORF76, C9ORF142, Ca11, Hpca, Cacna1g, Cadps2, Calb1, Camk1, Camk2a, Capn10, Casp6, Cbln1, Cbln4, Ccdc82, Ccnc, Cd200r1l, Cdc6, Cdh4, Cdk5r1, Cebpa, Celf3, Chchd4, Chst11, Clk4,
Clu, Cnbp, Coch, Col25a1, Col4a1, Cpne7, Csrnp3, Cst5, Ctnnb1, Ctnnd2, Ctxn1, Cutc, Cux2, Cxadr, Cyp46a1, Ddx17, Ddx6, Dhtkd1, Dlg2, Dlk2, Doc2b, Drp2, Drc5, Dscaml1, E2f5,
Eid1, Elmo2, Erbin, Fads2, Fam120c, Fbxl3, Fkbp5, Fmn1, Foxc1, Fstl4, Fxyd6, Fxyd7, Fyb2, Gabra4, Galnt13, Gdpd2, Gigyf1, Gins2, Gldc, Glipr1l2, Gnai1, Gnai2, Gnb4, Gng2, Gpi1,
Gpm6a, Gpr146, Gpr17, Gpr26, Gria1, Gria2, Grik2, Grk3, Grm7, Grtp1, Guf1, H2ac4, Hddc3, Herc6, Hes5, Hhex, HIST1H2BO, Hnrnph3, Hpcal4, Hrh3, Hyou1, Id4, Il10rb, Il4ra, Itgal,
Itgb2, Itm2c, Iyd, Jph4, Kcnip2, Kctd16, Khdrbs2, Klf5, Krt4, Lca5, Ldha, Lepr, Lhfpl2, Limd2, Lmtk3, LOC100132146, Lpcat3, Lratd1, Lrrc23, Lrrc8b, Ltbp4, Ly6h, Man2b2, Map3k10, Map3k15,
Megf10, Mertk, Mgat4c, Mid1, Mmd, Mmp14, Morf4l2, Mpp2, Mpp7, Mras, Msn, Myo9a, Nat14, Ncf2, Ncoa5, Ndufb11, Necab1, Nktr, Nol4, Npas2, Npy1r, Nqo1, Nr4a3, Nwd1, Ophn1,
Oprk1, Optc, Or1q1, Pcdh20, Pcdh8, Pcdha11, Pcdha4, Pcdha7, Pcdha9, Pcdhga10, Pcdhga11, Pcdhga12, Pcdhga4, Pcdhga8, Pcdhga9, Pcdhgc4, Pcmtd2, Pdgfra, Pdzrn4, Pea15a, Pgrmc1, Phka1, Plxdc2, Pole, Postn,
Pou2f2, Ppp1r17, Prag1, Prkcg, Prr15l, Prrg3, Psip1, Psme2, Ptbp1, Ptov1, Ptpn2, Ptpn9, Ptpro, Qpctl, Qsox2, Rab3c, Raph1, Rasl11a, Rcn1, Rdh11, Rev3l, Rfc5, Rhpn2, Rims3, Ripor2,
Rnf169, Rnf25, Rnft1, Runx3, Rxfp3, Rybp, S100a13, Safb, Samd14, Satl1, Sbf2, Scml4, Scube2, Sec24d, Sec61a1, Sema5a, Serp2, Serpinb9, Shisa7, Shisal1, Sirpa, Six2, Six5, Slc16a11, Slc30a2,
Slc36a2, Slc37a1, Slc38a11, Smarca1, Snrnp40, Sox2, Spats2l, Spock3, Spop, Srebf2, Srsf10, Srsf11, Srsf7, Stk32b, Stk32c, Synpr, Syt10, Syt16, Syt5, Taar9, Tac1, Tas2r131, Tiparp, Tjp1, Tmem167,
Tmem47, Tmem91, Tmod4, Tnc, Tnrc18, Tob1, Tram1, Trim40, Trim45, Ttll8, Ttpal, Tub, Uaca, Ubtd1, Uggt2, Unc5d, Zbtb37, Zc3h14, Zdhhc2, Zmat1, Zmym6, ZNF483, ZNF729, ZNF773, ZNF91

Set: r4 basal plate
